Set: ROFECOXIB
Species: Homo sapiens
Database: Harmonizome dataset DGIdb Drug Targets 2026
Link: https://dgidb.org/results?searchType=drug&searchTerms=ROFECOXIB
Set type: drug
Association: protein-drug associations by data aggregation and curation
Measurement: association by data aggregation

Genes (9):
GHRL, IL10, HSPB1, BIRC5, PTGS2, BAX, PTGS1, PTGER2, ALDH1A1
